microRNA set: ZFYVE26
Species: Homo sapiens
Database: miEAA, NPInter mature

microRNAs (97):
hsa-miR-106a-3p, hsa-miR-106b-3p, hsa-miR-1244, hsa-miR-1252-5p, hsa-miR-1264, hsa-miR-1284, hsa-miR-1303, hsa-miR-130a-3p, hsa-miR-130b-3p, hsa-miR-1323, hsa-miR-142-3p, hsa-miR-148a-3p, hsa-miR-148b-3p, hsa-miR-152-3p, hsa-miR-17-3p, hsa-miR-183-3p, hsa-miR-193a-3p, hsa-miR-193b-3p, hsa-miR-19a-3p, hsa-miR-19b-1-5p, hsa-miR-205-3p, hsa-miR-20a-3p, hsa-miR-20b-3p, hsa-miR-218-1-3p, hsa-miR-2276-3p,
hsa-miR-28-3p, hsa-miR-301a-3p, hsa-miR-301b-3p, hsa-miR-302a-3p, hsa-miR-302b-3p, hsa-miR-302c-3p, hsa-miR-302d-3p, hsa-miR-302e, hsa-miR-30a-3p, hsa-miR-30b-3p, hsa-miR-30c-1-3p, hsa-miR-30d-3p, hsa-miR-30e-3p, hsa-miR-3133, hsa-miR-3139, hsa-miR-3154, hsa-miR-3183, hsa-miR-3187-3p, hsa-miR-325, hsa-miR-33b-3p, hsa-miR-340-3p, hsa-miR-3666, hsa-miR-372-3p, hsa-miR-373-3p, hsa-miR-376a-5p,
hsa-miR-376c-3p, hsa-miR-4273, hsa-miR-4279, hsa-miR-4295, hsa-miR-4458, hsa-miR-4500, hsa-miR-452-3p, hsa-miR-454-3p, hsa-miR-485-3p, hsa-miR-494-3p, hsa-miR-500a-3p, hsa-miR-501-3p, hsa-miR-515-3p, hsa-miR-519d-3p, hsa-miR-519e-3p, hsa-miR-520a-3p, hsa-miR-520b-3p, hsa-miR-520c-3p, hsa-miR-520d-3p, hsa-miR-520e-3p, hsa-miR-520f-3p, hsa-miR-526b-3p, hsa-miR-545-3p, hsa-miR-548a-5p, hsa-miR-548b-3p,
hsa-miR-548c-3p, hsa-miR-548d-3p, hsa-miR-548h-5p, hsa-miR-548i, hsa-miR-548j-5p, hsa-miR-548o-3p, hsa-miR-548w, hsa-miR-559, hsa-miR-5590-3p, hsa-miR-585-3p, hsa-miR-590-3p, hsa-miR-597-5p, hsa-miR-601, hsa-miR-628-3p, hsa-miR-635, hsa-miR-660-5p, hsa-miR-708-3p, hsa-miR-758-3p, hsa-miR-759, hsa-miR-873-5p, hsa-miR-93-3p, hsa-miR-98-5p
